Disease: gamma-glutamyl transpeptidase deficiency
Species: Rattus norvegicus
Database: Alliance of Genome Resources disease annotations
Description: An amino acid metabolic disorder characterized by accumulation of glutathione in the plasma and urine that has material basis in homozygous or compound heterozygous mutation in GGT1 on 22q11.23.
Identifier: DOID:0111257
Synonyms: gamma-glutamyl transferase deficiency; gamma-glutamyltransferase deficiency; Gamma-glutamyltranspeptidase deficiency; GGT1 deficiency; GGT DEFICIENCY; Glutathionuria
Parent terms: is a autosomal recessive disease; is a amino acid metabolic disorder
Evidence codes: IEA electronic annotation

Associated genes (1):
- Ggt1 (gamma-glutamyltransferase 1): implicated via orthology, IEA based on GGT1 (Hsa)
